Glaucoma, primary
Homo sapiens, DisGeNET, all sources

UMLS: C0543982
Class: Disease or Syndrome

Score below 0.1, mostly text-mined (7):
APOE, DBN1, HLA-DPA1, LTBP2, MMP9, MTHFR, TNF
